Brain Ependymoma
Homo sapiens, DisGeNET, all sources

UMLS: C4723619
Class: Neoplastic Process

Score below 0.1, mostly text-mined (8):
EGFR, TNC, NEFL, PDGFRA, TP53, YAP1, SULT4A1, BEX1
